# positive regulation of innate immune response (GO:0045089)

Organism: Drosophila melanogaster
Source: FlyEnrichr library GO Biological Process GeneRIF Predicted zscore
Set type: genes predicted for the term from their co-expression with genes already linked to it

Genes (110):
18w, AANATL2, AdamTS-A, AkhR, Ama, Antp, ara, Atg7, bou, bowl, Cad96Ca, cathD, cer, ci, ck, crb, Dad, dally, daw, dia, Dif, Dll, DNaseII, Dredd, ds,
dsb, Dys, ec, EcR, ed, Egfr, en, esn, eyg, Fas3, fbl, fj, fng, fon, foxo, ft, fz2, Gba1b, Gbp1, GEFmeso, Gfat1, Gli, GNBP3, grh, grn,
hh, hid, hll, how, ihog, Ilp6, Indy, Inx2, Inx3, Itpr, knk, Lapsyn, Lip4, Lrt, Lsd-1, ltl, mew, mirr, modSP, mth, mthl10, nec, noc, Nrg, Nrx-IV,
ogre, PGRP-LC, PGRP-SD, PKD, pug, pyr, qsm, rols, salm, sas, Sdc, Ser, shd, shf, shg, Shmt, sinu, SLC22A, sog, Spn42Da, subdued, svp, Thor, Tig, tkv,
tsl, uif, vari, vg, vvl, wg, whd, wit, wnd, Zip89B
